epidermis development (GO:0008544)
Danio rerio, FishEnrichr library GO Biological Process 2018

Set type: genes annotated to a Gene Ontology biological process

Genes (17):
- foxi3a (forkhead box I3a)
- col17a1a (collagen, type XVII, alpha 1a)
- tp53 (tumor protein p53)
- spint1b (serine peptidase inhibitor, Kunitz type 1 b)
- svep1 (sushi, von Willebrand factor type A, EGF and pentraxin domain containing 1)
- grhl3 (grainyhead like transcription factor 3)
- atp1b1a (ATPase Na+/K+ transporting subunit beta 1a)
- spint1a (serine peptidase inhibitor, Kunitz type 1 a)
- abca12 (ATP binding cassette subfamily A member 12)
- nrg2a (neuregulin 2a)
- snap29 (synaptosome associated protein 29)
- llgl2 (LLGL scribble cell polarity complex component 2)
- st14a (ST14 transmembrane serine protease matriptase a)
- znf750 (zinc finger protein 750)
- tp63 (tumor protein p63)
- grhl1 (grainyhead like transcription factor 1)
- pth1a (parathyroid hormone 1a)
